3-isopropylmalate dehydratase activity
Schizosaccharomyces pombe, Gene Ontology annotations

Catalysis of the reaction: (2R,3S)-3-isopropylmalate = (2S)-2-isopropylmalate.

Identifier: GO:0003861
Parent terms: is a hydro-lyase activity
Aspect: molecular function
Evidence codes: IEA electronic annotation; ISO sequence orthology

Genes annotated directly (1):
- leu2 (3-isopropylmalate dehydratase Leu2): enables, IEA; ISO
